Organism: Homo sapiens
Source: miEAA, GO Annotations indirect mature

microRNAs (85):
hsa-miR-519d-3p, hsa-miR-6868-3p, hsa-miR-17-5p, hsa-miR-93-5p, hsa-miR-519a-3p, hsa-miR-1914-5p, hsa-miR-20b-5p, hsa-miR-6074, hsa-miR-205-5p, hsa-miR-580-3p, hsa-miR-5590-3p, hsa-miR-10a-5p, hsa-miR-340-5p, hsa-miR-151a-5p, hsa-miR-1297, hsa-miR-301b-3p, hsa-miR-106a-5p, hsa-miR-454-3p, hsa-miR-33a-3p, hsa-miR-503-5p, hsa-miR-4524a-5p, hsa-miR-149-5p, hsa-miR-92a-3p, hsa-miR-6838-5p, hsa-miR-615-3p,
hsa-miR-5089-3p, hsa-miR-16-5p, hsa-miR-3671, hsa-miR-130b-3p, hsa-miR-424-5p, hsa-let-7b-5p, hsa-miR-26b-5p, hsa-miR-5697, hsa-miR-4272, hsa-miR-6734-3p, hsa-miR-587, hsa-miR-33a-5p, hsa-miR-365b-3p, hsa-miR-448, hsa-miR-6509-3p, hsa-miR-25-3p, hsa-miR-802, hsa-miR-519b-3p, hsa-miR-6801-3p, hsa-miR-320a-3p, hsa-miR-32-3p, hsa-miR-548ah-5p, hsa-miR-7853-5p, hsa-miR-497-5p, hsa-miR-526b-3p,
hsa-miR-26a-5p, hsa-miR-142-5p, hsa-miR-3692-3p, hsa-miR-3609, hsa-miR-4524b-5p, hsa-miR-4295, hsa-miR-338-5p, hsa-miR-15b-5p, hsa-miR-106a-3p, hsa-miR-130a-3p, hsa-miR-4307, hsa-miR-130b-5p, hsa-miR-646, hsa-miR-3064-3p, hsa-miR-106b-5p, hsa-miR-195-5p, hsa-miR-331-3p, hsa-miR-625-3p, hsa-miR-4465, hsa-miR-4796-3p, hsa-miR-301a-3p, hsa-miR-324-3p, hsa-miR-6509-5p, hsa-miR-607, hsa-miR-6826-3p,
hsa-miR-4436b-5p, hsa-miR-3667-3p, hsa-miR-877-5p, hsa-miR-15a-5p, hsa-miR-3666, hsa-miR-519c-3p, hsa-miR-365a-3p, hsa-miR-6810-3p, hsa-miR-105-5p, hsa-miR-20a-5p

microRNA set: slow axonal transport (GO:1990832)
